SOX13 (SRY-box transcription factor 13)
Homo sapiens, ChIP-Atlas target genes

Method: ChIP-seq peaks within 1 kb of the transcription start site, averaged over public experiments; at most 1,000 genes are listed

Genes ranked by mean peak score (1000):
EEIG1, NPAS4, CHN2, KRTAP3-1, FAM186A, FGA, MTF2, TRIM74, PPARGC1A, IL15RA, IQSEC3, MOGAT1, XKR7, MTRNR2L2, ZNF292, MYH7, TRIM50, SERPINA7, RASSF5, CHD8, FGL1, HP, SLC45A4, GFOD1, WDR74,
CCL20, C3orf86P, GREB1, SLC51B, SERPINA11, ABCF1, F11, ACOX2, HTR5A, SVIL, GSN, SYNCRIP, AHCY, SOX6, NCOA7, PTMA, SLC7A5, LRMDA, CP, ELMO1, BKGD, PERCC1, PLPP2, CEP63, ANAPC13,
KIAA1217, WDR36, MTRNR2L8, SCD, SERPINF1, PGC, RAB37, ETFB, ETV6, APOA1, GPSM3, IL1RN, GLRA1, CUEDC1, DKK1, SORBS2, LOX, CRIPTO, CPVL, PDE4D, F2, ARHGAP24, G3BP2, TIGD2, HAL,
SPAG9, L1CAM, TSPYL4, DSE, TLE3, CELSR3, XRN2, ETV4, EFNA1, RASSF10, ACSM1, IFRD1, KIFC3, ST18, SLC7A2, RHBDD1, IRS1, SPDYE10, YJU2B, SELENOP, ARID2, PIM1, AGXT, TTI2, SEC14L4,
ARSB, ZNF57, CPLX2, TTC3, ANKS4B, PTP4A1, YWHAQ, SPATA2, HPR, QPCT, PELATON, CCN2, RBMS1, TANK, AJUBA, FUT5, PAIP2, NEURL2, CTSA, TRIB1, SPDYE14, NR1D1, UTP14C, SAXO2, EFL1,
NR0B2, RCL1, PLAAT5, PTCHD4, EPHA10, HNMT, VNN3P, CX3CL1, ZNF761, SPATA12, LYZ, NRARP, ARHGEF10L, PRR7, KRCC1, ELF1, ACSL1, SERPINE1, H4C12, ZBTB38, STX16, CHD6, PSME4, CPB2, ACYP2,
ISL2, HEBP2, APOB, SETMAR, MPHOSPH10, MANSC1, UNK, SEPTIN9, PAFAH2, ZSCAN9, CRLS1, PHF10, SOS1, RNF19A, CHGB, KIFBP, SH3TC2, IRF9, SIRT4, FAM227A, CBY1, NOD2, VCPKMT, SNAPC3, TJP2,
CBS, NRL, DCAF11, NINL, TOMM20, SLC2A14, TF, RBM24, ACSL5, ST6GAL1, STAT3, REPS1, IFT38, LRIG1, PLEKHM3, C4BPB, SP5, BARHL1, SH3D19, HPCAL1, BAIAP2, LHFPL5, YAP1, PRMT5, SRARP,
OSER1, KHDRBS1, ZNF444, STEAP2, H4C15, H4C14, OSBPL6, GLT8D1, FOXP1, FOXA2, SNAP25, NR2F6, DSP, CAPG, PPP1R18, ITPK1, CNP, CALD1, SBNO1, CNKSR3, CDK5RAP1, GJC2, DEFB121, AGT, BAZ1B,
CD2BP2, RBM27, HSD17B11, EGR3, SNX27, SRI, POLDIP3, DNASE1, ZBTB40, NHLRC1, DAAM1, ZNRF1, TNFRSF19, NUCKS1, GNG4, C4BPA, DDX3X, CA5A, ZBTB45, CYCS, USP54, FABP1, RTN4, SORT1, MAPK8IP2,
PKP4, COL21A1, SLC7A6, TTC31, MGST2, UGT2B10, ROBO4, CCDC88A, PCYT2, JAML, MRGPRX3, PUS10, PEX13, LRRC59, MBNL2, MAOB, KANSL3, NDUFAF5, MAPKAPK3, HEATR5A, ESF1, CISH, PACSIN2, DUSP6, DLC1,
TMEM140, ASF1A, MAL2, A2M, EIF1AX, SPINK1, C2, CYP3A43, RNF43, CHST13, VTN, SARM1, TRIQK, PEX3, MDK, ADAT2, H4C11, WASHC2C, WDR86, RPL27, PRRT1B, RFFL, TBL1X, GSTO1, PTK2B,
MIA2, DHRS3, DAGLB, GLTPD2, TMEM51, HSD17B4, FAM107B, PIPOX, NFE2, CFLAR, ANKRD1, SIRT1, AHSG, MRPL44, KIAA0319L, C3, SCFD1, BACH1, ABCC6, KIAA0232, NFKBIA, PLEKHJ1, PPFIBP2, MTHFD1L, IPO4,
NID1, MRPS31, ANKHD1-EIF4EBP3, ANKHD1, DIPK2A, DPY19L4, SULT1A4, SULT1A3, BTBD3, SERPINA1, NFILZ, UGT2A3, SARDH, CYB5R4, TNFSF4, PCGF5, NFE2L2, SHF, SCRT1, RABGGTA, METTL9, AGMAT, TNFRSF21, GTF3C3, ZSCAN2,
TSACC, CCT3, SLC30A4, SH3BP4, GDAP1L1, UNC80, TTBK2, OGDHL, CRK, CD55, TINAGL1, SLC25A36, BDH1, KRTAP2-3, FAM227B, DTWD1, CPSF4L, HPN, DCDC2, HAAO, DDA1, SEC23A, USPL1, TCIRG1, HMGB1,
SST, TMEM242, SLC44A1, AKAP1, KDM2A, POLR3E, CBX2, KDM3A, TMCO6, IDH1, NEK9, C8A, PPP1R16B, NKD1, ARL6IP1, PSMF1, LPAR6, AMOTL2, H4C4, G6PC3, C4B_2, C4B, INTS12, GSTCD, PPM1H,
DYNLT4, BTBD19, PTPN12, STMN3, HEXIM1, H4C3, NPPB, FOXN2, PTPRN, VIL1, LMO7, KDM1A, HGD, H4C2, NEK2, SLC7A11, RNF213, DHRS2, DHCR24, SMARCD2, LGR5, HPCA, TMEM123, UGT2B4, CCND1,
ACSS1, CABLES2, FCGR2A, ARSF, SOD2, DNMT3A, FRA10AC1, IGDCC3, TMEM9, PC, STX18, FAM120B, LARP1, ABT1, SEMA4G, ZNF341, CCNL1, PCK1, G3BP1, CLP1, APOA2, TK1, LGALS3BP, CTNNB1, ARHGAP45,
WTAP, ANAPC15, TMPRSS5, PLAG1, CHCHD7, DCAF10, MED23, FGD4, NUF2, TIGD1, EIF4E2, LIMS1, TRIM44, SNRPB, SF3B6, FAM228B, LDLRAD4, GINS1, TACO1, SRRM3, VGF, DTD2, DEPP1, TTC39C, MOB4,
CARHSP1, NRSN2, HSF4, CBLB, PDHB, CSTF1, AURKA, CREBRF, AMBP, TBX6, TBX3, SLC39A3, CYLD, BRCA1, SRSF7, LMO4, NOL7, FBXL19, COPS7B, SCARB1, IRF2, ADAP1, AARS2, CCT5, DCP1A,
DBI, C2orf76, TRIP4, C12orf57, NGEF, ZCCHC3, TAF1D, CCDC92B, KPNB1, EAPP, LCK, CERS4, ANGPTL8, NABP1, DDX1, USP30, NEDD9, BHLHE40, RUFY1, SLC25A21, NME1-NME2, NME1, LEAP2, CCDC107, SF3A3,
NTSR2, GRAMD1A, ALS2, ZNF84, SMG8, CYP7A1, MTIF2, ASXL2, UAP1, STARD7, CWC25, CFB, ZNF101, H2BC4, H2AC6, TMEM132A, AIFM2, TDRD7, PCNA, FAM53B, ZSCAN12, MYL6, INAVA, EPHX1, HPX,
LOC110384692, C4A, TCF7L2, PIKFYVE, ANO6, TBC1D19, SLC23A1, CRKL, RAB5B, PLPPR1, CHPT1, STAT1, SLC12A5, PSMD3, VCAN, G2E3, ZNFX1, AK3, NCOA3, WASHC2A, KCNK12, ALDH7A1, EXOC2, SLC25A45, CCNC,
HEXB, RMND1, DCPH1, TOB2, APOC3, MARCHF4, COX16, MEIS1, FOSL2, TMEM230, MC1R, NHSL1, FASTKD1, TGFBR2, CLCF1, FZD5, YARS1, S100PBP, TXNRD2, RBM28, HES3, SLC33A1, FN1, CYTH2, SCAND1,
PIP4P1, FGG, AAR2, NDUFAF1, CDKL4, ANK1, SAR1B, LRRC37A3, GDF15, CITED2, ATP7B, APOM, ALG11, PCGF2, ZNF649, CPPED1, CHRNB2, APOH, TP53I3, ITGB1, SSBP1, RNF128, LTBR, PANK1, MYADM,
KATNA1, SMAD7, KIF21A, ZNF670, FERMT1, DDX19B, CCL15, RTF2, ZKSCAN2, SNRPB2, PLXNB1, NUMB, ATP5MC2, AP3S2, SPHK1, HNRNPD, SYN3, SULT2A1, MFF, RBM45, TFR2, RPS7, SRP14, OPA1, HEMK2,
RAD23B, NAT8, SOX5, AVPI1, SCGN, NDUFC2-KCTD14, NDUFC2, CEP152, C17orf75, PHF8, COPS8, SMLR1, SCRT2, FGFR4, NEU4, MYO1B, IL37, RFC1, RANBP2, POLR2J3, F10, C18orf63, LGALS8, TFF3, GORASP2,
SOX12, RHOJ, PGRMC2, IFNGR1, ACTR3, VWC2L, INSIG2, ABHD12, ZBTB4, TMSB10, POLR2A, BTBD18, COMMD1, UCHL5, RO60, LONP2, HOXD1, ABCC11, MITD1, VTA1, NMBR, AFM, RAB17, PTPRH, SECISBP2L,
FOXQ1, PUM2, RBSN, VMP1, STK4, PTRH2, PRDX1, NDUFS7, MPRIP, C1RL, CUL9, SPATA1, SLC9B2, KIZ, ERLEC1, ASB3, UBAP2, DCHS1, AURKAIP1, ZNF3, PARP16, N4BP2L1, TCF12, POLD4, TMCO2,
DDX18, MINDY2, ALDH3A2, SLC26A1, IL13RA1, ZFAND3, NFIB, MDP1, TGIF1, STARD13, ZNF391, SCPEP1, ZBED5, LDLR, DRG2, OGT, NRSN1, TBC1D13, ZNF286A, MARCHF7, GTF2H2, CPSF6, TRDMT1, DYNLT2, SOCS3,
RHOH, ERMARD, MPHOSPH6, COMMD2, BRMS1L, GTF2H2C, RANBP3, ZFHX3, DDIT4, SOWAHB, VANGL2, SNX17, EIF2B4, SLC19A2, MNAT1, TSFM, TOB1, CHRM4, CEP41, ARIH1, HERPUD1, FOXJ3, RAB5A, MARCHF8, EFHB,
PIK3R3, DHRS4, KLF11, G6PC1, MKRN3, EXOSC6, DNAJC6, ASGR2, CRBN, ACADM, NQO2, NDUFAB1, FAM53C, CDC25C, PCID2, LDAH, CUL4A, PSMA6, GRM1, DRAP1, C11orf68, SRP54, TRMT2A, RANBP1, BCAR3,
RAD54L2, MRPS18C, HELQ, GMCL1, CES1, SASH1, P2RY8, PET117, KAT14, SACK1D, UGGT1, MRPS23, HERC5, IGF2R, GCFC2, ESCO1, ADH4, ATR, SERPINA3, MRM3, GLOD4, ABCC2, NEK4, BSDC1, CDC14B,
ABLIM1, OSMR, ANKRD36C, CGGBP1, C3orf38, SDHAF3, SCAP, MMP24, STK38, RTL10, RNF149, PDHA1, GNB1L, TRIAP1, SLC25A10, EIF4A3, SERPIND1, PPP2R5E, HUS1, TSLIG1, VAMP5, RBBP4, SVOP, PPP4R3B, CLDN14,
FYB2, GARS1, CALR, TOP3B, LINC02210-CRHR1, SMIM8, BUD13, ZNF385B, FLOT1, THAP2, TFB1M, RPL31, RAB5IF, TMEM181, PSMD9, ITIH2, HPD, DENND2B, ERI1, RBP4, F7, HINT3, ZNF165, MIDN, ZNF23,
POLR1H, CHGA, MRPL53, KANSL1, WDR11, SSUH2, ATF3, UGT2B7, RPS6, PRRC2B, KNL1, FAM177A1, TRMO, KCNH6, POLR2C, HNF1A, GBP3, C7, POLB, SPAST, RPL38, GBE1, TSLIG3B, UGP2, NOC3L,
NDUFS3, KBTBD4, EPO, WASHC5, SHC2, NSMCE2, LAMTOR5, ZC3H6, MAT2A, ORM1, DMTN, BLOC1S5, TM4SF5, MRPS35, ATXN2L, PDE1C, NUP54, DR1, THNSL1, PLA2G2A, NECAP2, CAMTA1, ADGRG3, RAB30, TOMM40,
RAB11FIP3, DUS1L, CCAR2, ZNF69, HDAC2, DGLUCY, CAMK2D, ANLN, SEZ6, GHRL, CSRNP2, VRK2, RPL5, NET1, HECTD1, MAZ, HMGN4, MRPL21, IGHMBP2, IDH3B, ZNRF3, NOL11, ATAT1, WSB1, CDIP1,
ANKRD36, ZKSCAN1, SLC22A23, MAP2K6, CALM2, TBPL1, KIF13A, FAM174A, USP32, SLC35A3, ZNF358, SEPSECS, ZNF608, MAF, ELF3, TENT5B, CFAP20, SURF6, PAXBP1, NUP153, HBS1L, BCAR1, SRSF11, LRRC40, CDS2,
TMEM101, SPATA7, CBY3, YWHAB, SEC14L1, PCK2, NBR1, FITM2, ACTL6A, SERPINB6, RBBP9, H6PD, ARNT, TEFM, GBF1, DNAJC22, EIF2D, STN1, UQCC6, SRFBP1, SPAG16, YTHDC1, WDFY1, USP9X, SERPINB9
